Organism: Canis lupus familiaris
Source: Gene Ontology annotations
Aspect: molecular function
Evidence codes: IEA electronic annotation

Genes annotated directly: enables, IEA (5):
- ARV1 (ARV1 homolog, fatty acid homeostasis modulator)
- GRAMD1A (GRAM domain containing 1A)
- GRAMD1B (GRAM domain containing 1B)
- GRAMD1C (GRAM domain containing 1C)
- OSBP (oxysterol binding protein)

Further genes annotated to more specific terms (17):
ABCA1, ABCG5, ABCG8, APOA1, APOA2, APOA4, APOA5, APOB, APOE, MTTP, NPC1, STAR, STARD3, STARD3NL, STARD4, STARD5, TSPO

GO term: sterol transfer activity
Removes a sterol from a membrane or a monolayer lipid particle, transports it through the aqueous phase while protected in a hydrophobic pocket, and brings it to an acceptor membrane or lipid particle.
Identifier: GO:0120015
Synonyms: sterol carrier activity
Parent terms: is a lipid transfer activity
Child terms with annotated genes: cholesterol transfer activity (20)
